synaptic vesicle exocytosis
Canis lupus familiaris, Gene Ontology annotations

Fusion of intracellular membrane-bounded vesicles with the pre-synaptic membrane of the neuronal cell resulting in release of neurotransmitter into the synaptic cleft.

Identifier: GO:0016079
Parent terms: is a regulated exocytosis; is a establishment of localization in cell; is a vesicle-mediated transport in synapse; is a signal release from synapse; part of neurotransmitter secretion; part of synaptic vesicle cycle
Child terms with annotated genes: synaptic vesicle priming (16); synaptic vesicle fusion to presynaptic active zone membrane (9); calcium ion-regulated exocytosis of neurotransmitter (20); calcium-dependent activation of synaptic vesicle fusion (8)
Aspect: biological process
Evidence codes: IBA biological aspect of ancestor; IEA electronic annotation

Genes annotated directly (1):
- RAB3A (RAB3A, member RAS oncogene family): involved in, IBA

Genes annotated directly: involved in, IEA (7):
- CADPS2 (calcium dependent secretion activator 2)
- PPFIA3 (PTPRF interacting protein alpha 3)
- CADPS (calcium dependent secretion activator)
- UNC13C (unc-13 homolog C)
- STX1B (syntaxin 1B)
- CPLX2 (complexin 2)
- SNCA (synuclein alpha)

Genes annotated directly: involved in, IBA; IEA (4):
- CPLX1 (complexin 1)
- CPLX3 (complexin 3)
- CPLX4 (complexin 4)
- SNAPIN (SNAP associated protein)

Further genes annotated to more specific terms (31):
- A0A8I3NAH0
- A0A8I3RTL1
- DOC2B (double C2 domain beta)
- NAPA (NSF attachment protein alpha)
- OTOF (otoferlin)
- RIMS1 (regulating synaptic membrane exocytosis 1)
- RIMS2 (regulating synaptic membrane exocytosis 2)
- RIMS3 (regulating synaptic membrane exocytosis 3)
- RIMS4 (regulating synaptic membrane exocytosis 4)
- RPH3A (rabphilin 3A)
- SNAP23 (synaptosome associated protein 23)
- SNAP25 (synaptosome associated protein 25)
- SNAP29 (synaptosome associated protein 29)
- SNAP47 (synaptosome associated protein 47)
- STX11 (syntaxin 11)
- STX19 (syntaxin 19)
- STX2 (syntaxin 2)
- STXBP2 (syntaxin binding protein 2)
- STXBP3 (syntaxin binding protein 3)
- SV2A (synaptic vesicle glycoprotein 2A)
- SYT1 (synaptotagmin 1)
- SYT11 (synaptotagmin 11)
- SYT12 (synaptotagmin 12)
- SYT13 (synaptotagmin 13)
- SYT2 (synaptotagmin 2)
- SYT4 (synaptotagmin 4)
- SYT5 (synaptotagmin 5)
- SYT7 (synaptotagmin 7)
- SYT8 (synaptotagmin 8)
- UNC13A (unc-13 homolog A)
- UNC13B (unc-13 homolog B)
